# cellular response to lectin

Organism: Homo sapiens
Source: Harmonizome dataset GO Biological Process Annotations 2025
Set type: biological process
Association: gene-biological process associations from curated gene annotations
Measurement: association by literature curation

Genes (21):
ARHGEF7, CLEC6A, CLEC7A, CREBBP, EP300, FYN, IKBKB, KLRC1, KLRC2, KLRC3, KLRC4, KLRD1, LYN, MAP3K7, PKN1, PKN2, PLCG2, SRC, SYK, TRAF6, TYROBP

Link: http://amigo.geneontology.org/amigo/term/GO:1990858
